Organism: Candida albicans SC5314
Source: Gene Ontology annotations
Aspect: cellular component
Evidence codes: IBA biological aspect of ancestor

Genes annotated directly (3):
- CAALFM_C100320WA: part of, IBA
- CAALFM_C108340CA (uncharacterized protein): part of, IBA
- VPS35: part of, IBA

Further genes annotated to more specific terms (3):
CAALFM_C406650WA, VPS17, PEP8

GO term: retromer complex
A conserved hetero-pentameric membrane-associated complex involved in retrograde transport from endosomes to the Golgi apparatus. The budding yeast retromer comprises Vps35p, Vps29p, Vps26p, Vps5p, and Vps17p. The mammalian complex shows slight variation in composition compared to yeast, and comprises SNX1 or SNX2, SNX5 or SNX6, VPS26A or VPS26B, VPS29, and VPS35.
Identifier: GO:0030904
Parent terms: is a membrane protein complex; part of endomembrane system
Child terms with annotated genes: retromer, tubulation complex (2); retromer, cargo-selective complex (1)
